GO0051013 microtubule severing
Mus musculus, miEAA, miRWalk GO mature

microRNAs (3):
mmu-miR-17-5p, mmu-miR-26a-5p, mmu-miR-30e-5p
